# L-citrulline biosynthetic process

Organism: Xenopus tropicalis
Source: Gene Ontology annotations
Aspect: biological process
Evidence codes: IBA biological aspect of ancestor

The chemical reactions and pathways resulting in the formation of L-citrulline, N5-carbamoyl-L-ornithine, an alpha amino acid not found in proteins.

Genes annotated directly (1):
- otc (ornithine transcarbamylase): involved in, IBA

Identifier: GO:0019240
Synonyms: citrulline anabolism; citrulline biosynthesis; citrulline formation; citrulline synthesis
Parent terms: is a amino acid biosynthetic process; is a non-proteinogenic amino acid biosynthetic process
